Gene list: receptor recycling
Species: Homo sapiens
Database: Harmonizome dataset GO Biological Process Annotations 2023
Description: The process that results in the return of receptor molecules to an active state and an active cellular location after they have been stimulated by a ligand. An active state is when the receptor is ready to receive a signal. (Gene Ontology, GO_0001881)
Link: http://amigo.geneontology.org/amigo/term/GO_0001881
Set type: biological process
Association: gene-biological process associations from curated gene annotations
Measurement: association by literature curation

Genes (18):
PEX5, NSG1, ARFGEF2, LMTK2, PLEKHA3, PEX10, PEX12, REP15, PEX1, USP9X, SORL1, PEX6, PHETA2, EHD3, PEX2, PLEKHJ1, RAB11B, PHETA1
